Organism: Homo sapiens
Source: miEAA, GO Annotations indirect mature

microRNAs (68):
hsa-miR-3612, hsa-miR-4697-5p, hsa-miR-7855-5p, hsa-miR-6817-3p, hsa-miR-18a-3p, hsa-miR-6848-5p, hsa-miR-4505, hsa-miR-21-5p, hsa-miR-5787, hsa-miR-1286, hsa-miR-326, hsa-miR-15a-5p, hsa-miR-2467-3p, hsa-miR-5586-3p, hsa-miR-4443, hsa-miR-15b-5p, hsa-miR-6884-5p, hsa-miR-485-5p, hsa-miR-1237-5p, hsa-miR-4722-5p, hsa-miR-6824-3p, hsa-miR-25-5p, hsa-miR-6889-5p, hsa-miR-3659, hsa-miR-330-5p,
hsa-miR-3191-5p, hsa-miR-4749-5p, hsa-miR-6777-5p, hsa-miR-4488, hsa-miR-7109-5p, hsa-miR-650, hsa-miR-6838-5p, hsa-miR-3175, hsa-miR-4731-5p, hsa-miR-3152-3p, hsa-miR-6731-5p, hsa-miR-890, hsa-miR-6764-3p, hsa-miR-3116, hsa-miR-8085, hsa-miR-525-5p, hsa-miR-6803-5p, hsa-miR-4259, hsa-miR-16-5p, hsa-miR-1228-5p, hsa-miR-6751-5p, hsa-miR-4486, hsa-miR-4665-5p, hsa-miR-518c-5p, hsa-miR-873-5p,
hsa-miR-4706, hsa-miR-4254, hsa-miR-6846-5p, hsa-miR-520a-5p, hsa-miR-2861, hsa-miR-425-5p, hsa-miR-6873-3p, hsa-miR-424-5p, hsa-miR-3678-3p, hsa-miR-922, hsa-miR-497-5p, hsa-miR-1275, hsa-miR-17-5p, hsa-miR-195-5p, hsa-miR-4661-3p, hsa-miR-4781-5p, hsa-miR-571, hsa-miR-7110-3p

microRNA set: perinuclear endoplasmic reticulum lumen (GO:0099020)
